diffuse panbonchiolitis
Homo sapiens, Harmonizome dataset GAD Gene-Disease Associations

disease cluster belonging to disease group immune (Genetic Association Database)

Set type: disease
Association: gene-disease associations curated from genetic association studies
Measurement: genetic association by data aggregation from genome-wide association and other genetic association studies

Genes (7):
- HLA-DRB4 (major histocompatibility complex, class II, DR beta 4)
- HLA-B (major histocompatibility complex, class I, B)
- HLA-A (major histocompatibility complex, class I, A)
- HLA-DRB5 (major histocompatibility complex, class II, DR beta 5)
- HLA-DRA (major histocompatibility complex, class II, DR alpha)
- HLA-DRB3 (major histocompatibility complex, class II, DR beta 3)
- HLA-DRB1 (major histocompatibility complex, class II, DR beta 1)
